Esr2 (estrogen receptor 2 (beta)) (part 1 of 3)
Mus musculus, TFLink, small- and large-scale evidence

Targets (8597):
1110004F10Rik, 1500011B03Rik, 1700001O22Rik, 1700029H14Rik, 1700056E22Rik, 1700064H15Rik, 1700069L16Rik, 1810010H24Rik, 1810024B03Rik, 1810062G17Rik, 2310009B15Rik, 2310057M21Rik, 2410002F23Rik, 2610008E11Rik, 2610021A01Rik, 2610028H24Rik, 2810021J22Rik, 3110001I22Rik, 3110070M22Rik, 3300002I08Rik, 4833439L19Rik, 4930503L19Rik, 4930518I15Rik, 4930519G04Rik, 4930524J08Rik,
4930558K02Rik, 4931422A03Rik, 4933424G06Rik, 4933427D14Rik, 5730522E02Rik, 6030452D12Rik, 6030469F06Rik, 6430548M08Rik, 6820408C15Rik, 9130008F23Rik, 9130213A22Rik, 9130230L23Rik, 9330159F19Rik, 9430015G10Rik, 9530068E07Rik, A130057D12Rik, A230072I06Rik, A330017A19Rik, A4galt, A530016L24Rik, A730049H05Rik, A930002H24Rik, A930033H14Rik, AA474408, Aaas,
Aacs, Aadat, Aagab, Aamdc, Aamp, Aanat, Aar2, Aars1, Aars2, Aarsd1, Aasdh, Aasdhppt, Aatk, Abat, Abca1, Abca17, Abca3, Abca4, Abca5, Abca6, Abca8a, Abca8b, Abca9, Abcb1a, Abcb5,
Abcb8, Abcc1, Abcc10, Abcc3, Abcc4, Abcd2, Abcd3, Abcd4, Abce1, Abcf2, Abcf3, Abhd13, Abhd14a, Abhd14b, Abhd17a, Abhd17b, Abhd17c, Abhd18, Abhd2, Abhd3, Abhd4, Abhd6, Abhd8, Abi3, Abl1,
Abl2, Ablim1, Ablim2, Ablim3, Abr, Abraxas1, Abraxas2, Abt1, Abtb1, Abtb2, Abtb3, Acaa1a, Acaa2, Acaca, Acacb, Acad11, Acad12, Acad8, Acad9, Acads, Acadsb, Acap2, Acap3, Acat1, Acat2,
Acbd3, Acbd4, Acbd5, Acbd6, Accs, Accsl, Ache, Acin1, Ackr3, Ackr4, Acly, Aco1, Acot1, Acot11, Acot13, Acot2, Acot4, Acot7, Acox1, Acox3, Acp1, Acp2, Acp6, Acsf2, Acsf3,
Acsl1, Acss3, Acta2, Actb, Actg1, Actg2, Actn1, Actn3, Actn4, Actr10, Actr1b, Actr5, Acvr1, Acvr1b, Acvr1c, Acvr2a, Acvr2b, Acvrl1, Acy1, Acy3, Acyp2, Adam11, Adam15, Adam17, Adam19,
Adam22, Adam28, Adam33, Adam9, Adamts1, Adamts10, Adamts12, Adamts14, Adamts15, Adamts17, Adamts2, Adamts3, Adamts6, Adamts7, Adamts9, Adamtsl1, Adamtsl2, Adamtsl4, Adamtsl5, Adap1, Adap2, Adar, Adarb1, Adat1, Adck1,
Adck2, Adck5, Adcy10, Adcy6, Adcy7, Adcyap1r1, Add1, Add3, Adgra1, Adgra2, Adgra3, Adgrd1, Adgre5, Adgrf4, Adgrg1, Adgrg2, Adgrg5, Adgrl1, Adh1, Adh6a, Adig, Adipor1, Adipor2, Adk, Adnp,
Adnp2, Ado, Adprs, Adra1a, Adra2b, Adrb2, Adrm1, Adsl, Adss1, Adss2, Aebp1, Aebp2, Aen, Afap1, Afap1l1, Afap1l2, Afdn, Aff1, Aff4, Afg2a, Afg3l2, Afmid, Aga, Agap1, Agap2,
Agap3, Agbl3, Agbl5, Agfg1, Agfg2, Aggf1, Agk, Ago1, Ago2, Agpat2, Agpat3, Agpat5, Agps, Agt, Agtpbp1, Ahctf1, Ahcyl1, Ahcyl2, Ahdc1, Ahi1, Ahsa2, Aida, Aif1l, Aifm2, Aig1,
Aire, Airim, Ajm1, Ajuba, Ak1, Ak2, Ak5, Ak6, Ak8, Ak9, Akap10, Akap11, Akap12, Akap13, Akap5, Akap7, Akap8, Akap9, Akip1, Akirin1, Akna, Aknad1, Akr1a1, Akr1b1, Akr1c19,
Akr7a5, Akt1, Akt1s1, Akt2, Aktip, Alad, Alas1, Alcam, Aldh16a1, Aldh18a1, Aldh1a2, Aldh1a3, Aldh2, Aldh3a2, Aldh4a1, Aldh5a1, Aldh7a1, Aldh9a1, Aldoa, Aldoc, Alg1, Alg11, Alg14, Alg2, Alg3,
Alg5, Alg6, Alg8, Alg9, Alkbh1, Alkbh3, Alkbh4, Alkbh5, Alkbh6, Alkbh7, Alkbh8, Alox5ap, Aloxe3, Alpk3, Alyref2, Ambra1, Amd1, Amdhd2, Amer1, Amfr, Amhr2, Amigo1, Amigo2, Amigo3, Ammecr1,
Ammecr1l, Amot, Amotl2, Ampd2, Ampd3, Amy1, Amz2, Anapc1, Anapc10, Anapc13, Anapc15, Anapc16, Anapc2, Anapc4, Anapc5, Anapc7, Ang, Angel2, Angpt4, Angptl1, Angptl8, Ank1, Ank2, Ank3, Ankef1,
Ankfy1, Ankhd1, Ankle1, Ankle2, Ankrd10, Ankrd12, Ankrd13a, Ankrd13d, Ankrd16, Ankrd17, Ankrd2, Ankrd24, Ankrd26, Ankrd28, Ankrd37, Ankrd39, Ankrd40, Ankrd44, Ankrd46, Ankrd50, Ankrd52, Ankrd54, Ankrd6, Ankrd9, Anks1b,
Anks3, Anks6, Ankzf1, Anln, Ano1, Ano10, Ano5, Ano8, Anp32a, Anp32b, Anp32e, Anpep, Antkmt, Antxr2, Anxa11, Anxa2, Anxa4, Anxa5, Anxa6, Anxa7, Anxa9, Aox1, Aox3, Aox4, Ap1b1,
Ap1g1, Ap1m1, Ap1s2, Ap2a1, Ap2b1, Ap2m1, Ap2s1, Ap3d1, Ap3m1, Ap3m2, Ap3s1, Ap3s2, Ap4e1, Ap4m1, Ap5m1, Ap5s1, Ap5z1, Apaf1, Apba3, Apbb1, Apbb2, Apbb3, Apc, Apcdd1, Apex1,
Aph1a, Aph1c, Api5, Apmap, Apobec3, Apobr, Apod, Apoh, Apol6, Apoo, App, Appbp2, Appl2, Aprt, Aptx, Aqp1, Aqp7, Aqp9, Aqr, Ar, Arap1, Arap2, Arb2a, Arc, Arel1,
Arf1, Arf2, Arf3, Arf5, Arfgap1, Arfgap2, Arfgap3, Arfgef1, Arfgef2, Arfip1, Arfip2, Arfrp1, Arhgap1, Arhgap12, Arhgap17, Arhgap18, Arhgap21, Arhgap22, Arhgap23, Arhgap25, Arhgap26, Arhgap27, Arhgap28, Arhgap31, Arhgap32,
Arhgap35, Arhgap39, Arhgap4, Arhgap44, Arhgap6, Arhgdia, Arhgef1, Arhgef10, Arhgef10l, Arhgef12, Arhgef17, Arhgef18, Arhgef19, Arhgef2, Arhgef25, Arhgef26, Arhgef28, Arhgef3, Arhgef37, Arhgef40, Arhgef5, Arhgef6, Arhgef7, Arid1a, Arid1b,
Arid2, Arid3a, Arid3c, Arid4a, Arid5a, Arih1, Ark2n, Arl1, Arl10, Arl13b, Arl2bp, Arl3, Arl4a, Arl4c, Arl4d, Arl6, Arl6ip4, Arl6ip6, Arl8a, Arl8b, Armc1, Armc10, Armc2, Armc5, Armc7,
Armc9, Armcx1, Armcx5, Arnt, Arpc2, Arpc3, Arpc4, Arpc5, Arpc5l, Arpp19, Arrb1, Arrdc2, Arrdc3, Arsb, Arsi, Art3, Art4, Art5, Asap1, Asb1, Asb10, Asb11, Asb13, Asb15, Asb2,
Asb3, Asb4, Asb6, Asb7, Asb8, Ascc1, Ascc2, Ascc3, Ascl4, Ascl5, Asf1a, Asf1b, Ash2l, Asic4, Asl, Asnsd1, Asph, Asphd1, Aspm, Aspscr1, Asrgl1, Aste1, Astn2, Asxl2, Atad2,
Atad2b, Atad3a, Atad5, Ate1, Atf1, Atf2, Atf3, Atf4, Atf5, Atf6, Atf7, Atf7ip, Atg10, Atg101, Atg12, Atg13, Atg14, Atg16l1, Atg16l2, Atg2a, Atg2b, Atg4a, Atg4c, Atg5, Atg7,
Atg9a, Atl1, Atl2, Atmin, Atn1, Atoh8, Atosa, Atosb, Atp10d, Atp11a, Atp13a1, Atp13a2, Atp13a3, Atp1a1, Atp1a2, Atp1b1, Atp1b2, Atp1b3, Atp23, Atp2a2, Atp2b2, Atp2b3, Atp2b4, Atp5f1a, Atp5f1c,
Atp5f1d, Atp5mc2, Atp5mc3, Atp5mg, Atp5mj, Atp5mk, Atp5pb, Atp5pf, Atp6v0a1, Atp6v0a2, Atp6v0a4, Atp6v0c, Atp6v0d1, Atp6v1a, Atp6v1b2, Atp6v1c1, Atp6v1f, Atp6v1g1, Atp6v1h, Atp7a, Atp7b, Atp8a2, Atp8b1, Atp8b2, Atp8b5,
Atp9a, Atp9b, Atpaf1, Atpaf2, Atpsckmt, Atraid, Atrn, Atrnl1, Atrx, Atxn1, Atxn10, Atxn2, Atxn2l, Atxn3, Atxn7, Atxn7l1, Atxn7l2, Atxn7l3b, AU040320, AU041133, Aunip, Aup1, Aurka, Aurkaip1, Auts2,
Avil, Axin1, Axin2, Axl, Azi2, Azin1, B230217C12Rik, B230307C23Rik, B2m, B3gat3, B3glct, B3gnt2, B3gnt8, B3gnt9, B4galnt1, B4galnt3, B4galnt4, B4galt3, B4galt5, B4galt6, B4galt7, B4gat1, B930094E09Rik, B9d1, Baalc,
Babam2, Bace1, Bach1, Bach2, Bad, Bag1, Bag2, Bag3, Bag5, Bahcc1, Bahd1, Baiap2, Baiap2l1, Bambi, Banf1, Banp, Bard1, Batf2, Baz1b, Baz2b, BB014433, Bbc3, Bbof1, Bbs1, Bbs5,
Bbs7, Bbx, BC025920, BC029722, BC034090, BC049762, Bcam, Bcar1, Bcar3, Bcas2, Bcas3, Bccip, Bckdhb, Bckdk, Bcl11a, Bcl2, Bcl2l1, Bcl2l10, Bcl2l11, Bcl2l12, Bcl2l2, Bcl3, Bcl6, Bcl7a, Bcl7b,
Bcl7c, Bcl9, Bcl9l, Bclaf1, Bclaf3, Bcor, Bcorl1, Bcs1l, Bdh1, Bdh2, Bdkrb2, Becn1, Bend4, Bend5, Bend6, Best1, Bet1l, Bfar, Bhlhe40, Bhlhe41, Bicd2, Bicral, Bin1, Bin3, Birc2,
Birc5, Bivm, Blcap, Blm, Blmh, Blnk, Bloc1s1, Bloc1s2, Bloc1s5, Bloc1s6, Bltp1, Bltp3b, Blvra, Blvrb, Blzf1, Bmal2, Bmf, Bmp1, Bmp2, Bmpr1a, Bmpr1b, Bmpr2, Bms1, Bmyc, Bnc2,
Bnip2, Bnip3, Bnip3l, Boc, Bod1, Bod1l, Bok, Bola1, Bola2, Bola3, Bop1, Borcs5, Borcs7, Bphl, Bpnt2, Bptf, Braf, Brat1, Brcc3, Brd1, Brd10, Brd3, Brd4, Brd8, Brd9,
Brdt, Brf1, Brf2, Bri3, Brix1, Brk1, Brme1, Brms1, Brox, Brpf1, Brsk2, Bsdc1, Bsg, Bst1, Bst2, Btaf1, Btbd1, Btbd10, Btbd17, Btbd19, Btbd2, Btbd3, Btbd6, Btbd7, Btbd8,
Btd, Btf3, Btg1, Btg2, Btg3, Btn2a2, Btrc, Bub1b, Bub3, Bud23, Bud31, Bysl, Bzw1, Bzw2, C1d, C1galt1, C1galt1c1, C1ql1, C1qtnf1, C1qtnf3, C1qtnf5, C1qtnf6, C1qtnf7, C1ra, C1rb,
C1rl, C1s1, C2cd2l, C2cd3, C2cd5, C3, C7, C8g, Ca11, Ca13, Ca14, Ca5a, Ca7, Caap1, Cab39, Cab39l, Cabcoco1, Cabin1, Cables2, Cabp1, Cabyr, Cacfd1, Cachd1, Cacna1c, Cacna1g,
Cacna1h, Cacna2d1, Cacna2d3, Cacna2d4, Cacnb1, Cacnb2, Cacnb4, Cacng2, Cacng3, Cactin, Cacybp, Cad, Cage1, Calcoco1, Calcrl, Cald1, Calhm2, Calhm5, Calm1, Calm2, Calm3, Calr, Calr3, Calr4, Calu,
Camk1, Camk1d, Camk1g, Camk2a, Camk2b, Camk2d, Camk2g, Camk2n1, Camkk2, Caml, Camp, Camsap1, Camsap2, Camta1, Cand1, Cap2, Capn1, Capn10, Capn2, Capn3, Capn5, Capns1, Caprin1, Caprin2, Capza1,
Capzb, Card10, Card14, Card19, Carf, Carinh, Carm1, Carmil1, Carmil3, Cars1, Cars2, Casc3, Caskin2, Casp12, Casp2, Casp3, Casp4, Casp8, Casp8ap2, Casq1, Casq2, Cast, Castor2, Cat, Catip,
Catsperg1, Cav1, Cav2, Cavin1, Cavin2, Cavin3, Cbfb, Cbl, Cblb, Cblc, Cbll1, Cbln3, Cbr3, Cbr4, Cbs, Cbx5, Cbx6, Cby1, Cc2d1a, Cc2d1b, Cc2d2a, Ccar1, Ccar2, Ccdc102a, Ccdc107,
Ccdc117, Ccdc12, Ccdc121, Ccdc124, Ccdc126, Ccdc13, Ccdc134, Ccdc136, Ccdc137, Ccdc138, Ccdc141, Ccdc146, Ccdc15, Ccdc150, Ccdc157, Ccdc158, Ccdc162, Ccdc163, Ccdc17, Ccdc170, Ccdc174, Ccdc177, Ccdc18, Ccdc190, Ccdc191,
Ccdc192, Ccdc22, Ccdc25, Ccdc28b, Ccdc3, Ccdc30, Ccdc32, Ccdc33, Ccdc34, Ccdc38, Ccdc40, Ccdc43, Ccdc47, Ccdc50, Ccdc57, Ccdc59, Ccdc6, Ccdc61, Ccdc62, Ccdc63, Ccdc68, Ccdc71, Ccdc71l, Ccdc73, Ccdc77,
Ccdc8, Ccdc85a, Ccdc85b, Ccdc85c, Ccdc86, Ccdc87, Ccdc88a, Ccdc88c, Ccdc89, Ccdc9, Ccdc90b, Ccdc91, Ccdc92, Ccdc97, Ccdc9b, Cck, Ccl2, Ccl27a, Ccm2, Ccn1, Ccn2, Ccn3, Ccn4, Ccna2, Ccnc,
Ccnd2, Ccnd3, Ccndbp1, Ccne2, Ccnf, Ccng1, Ccng2, Ccnk, Ccnl1, Ccno, Ccnt2, Ccny, Ccnyl1, Ccp110, Ccs, Ccser2, Cct2, Cct3, Cct4, Cct5, Cct6b, Cct7, Cct8, Ccz1, Cd151,
Cd164, Cd1d1, Cd248, Cd274, Cd276, Cd2ap, Cd2bp2, Cd34, Cd47, Cd63, Cd72, Cd81, Cd83, Cd9, Cdan1, Cdc123, Cdc14a, Cdc14b, Cdc16, Cdc20b, Cdc25c, Cdc26, Cdc34, Cdc37, Cdc37l1,
Cdc42, Cdc42bpa, Cdc42bpb, Cdc42ep1, Cdc42ep2, Cdc42ep3, Cdc42ep4, Cdc42se1, Cdc50a, Cdc5l, Cdc6, Cdc7, Cdc73, Cdca3, Cdca4, Cdca5, Cdca7, Cdca8, Cdh11, Cdh24, Cdh4, Cdh5, Cdip1, Cdipt, Cdiptos,
Cdk1, Cdk10, Cdk11b, Cdk12, Cdk13, Cdk15, Cdk16, Cdk17, Cdk19, Cdk2, Cdk2ap1, Cdk4, Cdk5, Cdk5r1, Cdk5r2, Cdk5rap1, Cdk5rap2, Cdk5rap3, Cdk6, Cdk7, Cdk8, Cdk9, Cdkl1, Cdkl3, Cdkn2aip,
Cdnf, Cdr2, Cdr2l, Cds2, Cdt1, Cdv3, Cdyl, Cebpa, Cebpb, Cebpd, Cebpg, Cebpz, Cebpzos, Celf1, Celf2, Cemip, Cemip2, Cenpa, Cenpb, Cenpc1, Cenpe, Cenpf, Cenph, Cenpi, Cenpk,
Cenpl, Cenpp, Cenps, Cenpt, Cenpu, Cenpv, Cenpx, Cep104, Cep112, Cep120, Cep128, Cep131, Cep152, Cep164, Cep170, Cep170b, Cep19, Cep250, Cep290, Cep295, Cep350, Cep41, Cep44, Cep57, Cep57l1,
Cep63, Cep68, Cep70, Cep72, Cep76, Cep85, Cep85l, Cep95, Cept1, Cer1, Cercam, Cerkl, Cers1, Cers2, Cers5, Cert1, Ces1d, Ces1e, Ces2g, Cetn2, Cetn4, Cfap126, Cfap20, Cfap210, Cfap221,
Cfap251, Cfap298, Cfap299, Cfap300, Cfap36, Cfap44, Cfap45, Cfap46, Cfap53, Cfap54, Cfap57, Cfap61, Cfap69, Cfap77, Cfap91, Cfap97, Cfap97d1, Cfdp1, Cfh, Cfi, Cfl2, Cflar, Cgas, Cggbp1, Cgn,
Cgnl1, Chaf1a, Chaf1b, Champ1, Chchd1, Chchd2, Chchd3, Chchd4, Chchd5, Chchd6, Chchd7, Chd1, Chd1l, Chd2, Chd3, Chd4, Chd6, Chd9, Chdh, Cherp, Chfr, Chic2, Chid1, Chka, Chmp1a,
Chmp1b2, Chmp2a, Chmp4b, Chmp4c, Chmp5, Chmp6, Chmp7, Chn1, Chordc1, Chp1, Chpf, Chpf2, Chpt1, Chrac1, Chrdl2, Chrm3, Chrm5, Chrna7, Chrnb1, Chst11, Chst12, Chst15, Chst2, Chst3, Chst7,
Chst8, Chtf8, Chtop, Churc1, Ciao2a, Ciao3, Ciart, Cib1, Cib2, Cib4, Cibar2, Cic, Cidea, Cideb, Cilk1, Cimap1c, Cimip2c, Cinp, Cipc, Cirbp, Cisd2, Cisd3, Cish, Cit, Cited2,
Cited4, Ciz1, Ckap2l, Ckap5, Ckb, Cklf, Clasp1, Clba1, Clca1, Clcc1, Clcn2, Clcn3, Clcn5, Clcn6, Clcn7, Cldn1, Cldn12, Cldn15, Cldn2, Cldn23, Cldn3, Clec14a, Clec16a, Clec18a, Clec2d,
Clic3, Clic4, Clint1, Clip1, Clip2, Clk1, Clk3, Clk4, Cln3, Cln5, Cln8, Clns1a, Clock, Clpp, Clptm1l, Clta, Cltc, Cltrn, Clu, Cluh, Clybl, Cmbl, Cmc2, Cmc4, Cmip,
Cmklr1, Cmpk2, Cmtm1, Cmtm3, Cmtm6, Cmtm8, Cmtr2, Cmya5, Cnbp, Cndp1, Cndp2, Cnga1, Cnga3, Cngb1, Cnih1, Cnih4, Cnksr3, Cnn1, Cnn2, Cnn3, Cnnm3, Cnnm4, Cnot10, Cnot11, Cnot12,
Cnot2, Cnot4, Cnot6, Cnot6l, Cnot8, Cnot9, Cnp, Cnppd1, Cnpy2, Cnpy3, Cnr1, Cnrip1, Cnst, Cntd1, Cntnap1, Cntrl, Cntrob, Coa3, Coa5, Coa7, Coa8, Coasy, Cobll1, Cog1, Cog2,
Cog3, Cog6, Cog7, Cog8, Coil, Col12a1, Col13a1, Col15a1, Col16a1, Col18a1, Col1a1, Col1a2, Col23a1, Col24a1, Col27a1, Col28a1, Col4a2, Col4a3, Col4a4, Col4a5, Col5a2, Col6a1, Col6a2, Col6a3, Col6a4,
Col6a5, Col7a1, Col8a1, Colec12, Colgalt1, Colq, Commd1, Commd2, Commd3, Commd4, Commd7, Commd8, Commd9, Comtd1, Cop1, Copb1, Copb2, Cope, Copg1, Copg2, Cops2, Cops3, Cops4, Cops5, Cops6,
Cops7a, Cops7b, Cops8, Cops9, Copz1, Copz2, Coq10b, Coq2, Coq3, Coq4, Coq5, Coq7, Coq8a, Coq8b, Coro1c, Coro2a, Coro2b, Coro6, Coro7, Cotl1, Cox10, Cox11, Cox14, Cox15, Cox16,
Cox17, Cox18, Cox19, Cox20, Cox4i1, Cox4i2, Cox5a, Cox5b, Cox5b-ps, Cox6b1, Cox6b2, Cox6c, Cox7a2, Cox7a2l, Cox8a, Cox8b, Cp, Cpd, Cpeb1, Cpeb2, Cpeb3, Cped1, Cplane1, Cplx3, Cpm,
Cpne1, Cpne2, Cpne3, Cpne5, Cpped1, Cpq, Cpsf1, Cpsf2, Cpsf3, Cpsf4, Cpsf4l, Cpsf6, Cpsf7, Cpt1c, Cpt2, Cptp, Cpxm1, Cr1l, Cracr2b, Cradd, Cramp1, Crbn, Crcp, Creb1, Creb3,
Creb3l1, Creb3l2, Creb3l4, Creb5, Crebl2, Crebzf, Creg1, Creld1, Crem, Crim1, Crip1, Cript, Crispld2, Crk, Crkl, Crlf2, Crlf3, Crls1, Crocc, Crot, Crp, Crppa, Crtc1, Crtc2, Crtc3,
Cry2, Cryab, Crybb2, Crybb3, Crybg2, Crygs, Cryl1, Cryz, Cryzl1, Cryzl2, Cs, Csdc2, Csde1, Csf1, Csk, Csnk1a1, Csnk1d, Csnk1e, Csnk1g3, Cspg4, Cspp1, Csrnp1, Csrnp2, Csrp1, Csrp2,
Cst3, Cstad, Cstb, Cstdc2, Cstf1, Cstf2t, Cstf3, Ctbp1, Ctbp2, Ctbs, Ctc1, Ctcf, Ctdp1, Ctdsp1, Ctdsp2, Cth, Ctla2a, Ctla2b, Ctnna1, Ctnna3, Ctnnal1, Ctnnb1, Ctnnd1, Ctps1, Ctr9,
Ctsb, Ctsc, Ctsd, Ctsf, Ctso, Cttn, Cttnbp2nl, Ctu1, Ctu2, Cul1, Cul3, Cul4a, Cul4b, Cul5, Cul7, Cul9, Cuta, Cutc, Cux1, Cwc15, Cwc25, Cwc27, Cx3cl1, Cxcl1, Cxcl10,
Cxcl12, Cxcl14, Cxcl17, Cxxc1, Cxxc4, Cyb561, Cyb561d1, Cyb561d2, Cyb5b, Cyb5d1, Cyb5d2, Cyb5r1, Cyb5r3, Cyb5r4, Cyba, Cybc1, Cycs, Cyfip2, Cygb, Cyhr1, Cyp17a1, Cyp1a1, Cyp1b1, Cyp27a1, Cyp2j9,
Cyp2t4, Cyp46a1, Cyp4f13, Cyp4f17, Cyp51, Cyren, Cyria, Cyrib, Cys1, Cysrt1, Cystm1, Cyth1, Cyth2, Cyth3, Cytip, Czib, D16Ertd472e, D2hgdh, D430041D05Rik, D5Ertd579e, D630039A03Rik, D8Ertd738e, Daam1, Daam2, Dab2,
Dab2ip, Dact3, Dad1, Dag1, Dagla, Dalrd3, Dand5, Dao, Dap, Dap3, Dapk1, Dapk2, Dapk3, Dars2, Dazap1, Dbf4, Dbh, Dbi, Dbil5, Dbn1, Dbndd2, Dbp, Dbr1, Dbt, Dcaf1,
Dcaf10, Dcaf12, Dcaf13, Dcaf15, Dcaf4, Dcaf5, Dcaf7, Dcaf8, Dcakd, Dcbld2, Dck, Dclk1, Dclk2, Dclre1a, Dcn, Dcp1a, Dcp1b, Dcp2, Dcph1, Dcst1, Dcstamp, Dct, Dctn1, Dctn4, Dctn6,
Dctpp1, Dcun1d1, Dcun1d3, Dcun1d4, Dcxr, Dda1, Ddah1, Ddb1, Ddb2, Ddc, Ddhd2, Ddias, Ddit3, Ddit4, Ddit4l, Ddo, Ddost, Ddr2, Ddt, Ddx1, Ddx10, Ddx11, Ddx17, Ddx18, Ddx19a,
Ddx19b, Ddx20, Ddx21, Ddx24, Ddx39a, Ddx3x, Ddx41, Ddx42, Ddx43, Ddx46, Ddx47, Ddx50, Ddx51, Ddx54, Ddx55, Ddx56, Ddx6, Deaf1, Decr1, Decr2, Defb20, Defb28, Defb29, Defb36, Defb45,
Degs1, Degs2, Dek, Dele1, Dennd10, Dennd11, Dennd1a, Dennd1b, Dennd2a, Dennd2b, Dennd3, Dennd4a, Dennd4b, Dennd4c, Dennd6a, Dennd6b, Denr, Depdc1a, Depdc5, Depp1, Deptor, Dera, Derl1, Derpc, Des,
Desi1, Desi2, Det1, Dexi, Dffb, Dgat1, Dgat2, Dgkd, Dgkh, Dgki, Dgkz, Dglucy, Dguok, Dhcr24, Dhcr7, Dhdds, Dhodh, Dhps, Dhrs1, Dhrs13, Dhrs3, Dhrs4, Dhrs7, Dhrs7b, Dhx15,
Dhx16, Dhx29, Dhx30, Dhx32, Dhx33, Dhx35, Dhx36, Dhx37, Dhx38, Dhx40, Dhx57, Dhx8, Diablo, Diaph1, Diaph2, Dido1, Dimt1, Dio3, Dip2b, Dipk1a, Dipk2a, Dixdc1, Dkc1, Dlc1, Dlec1,
Dleu7, Dlg1, Dlg2, Dlg3, Dlgap3, Dlgap4, Dlgap5, Dll1, Dll3, Dlst, Dlx5, Dmac1, Dmap1, Dmd, Dmpk, Dmrt2, Dmwd, Dmxl1, Dmxl2, Dna2, Dnaaf10, Dnaaf19, Dnaaf5, Dnah17, Dnah6,
Dnai2, Dnai3, Dnai4, Dnai7, Dnaja1, Dnaja2, Dnaja3, Dnaja4, Dnajb11, Dnajb12, Dnajb13, Dnajb2, Dnajb4, Dnajb5, Dnajb6, Dnajb9, Dnajc1, Dnajc11, Dnajc12, Dnajc13, Dnajc15, Dnajc16, Dnajc2, Dnajc21, Dnajc22,
Dnajc24, Dnajc25, Dnajc3, Dnajc30, Dnajc4, Dnajc5, Dnajc7, Dnajc8, Dnal1, Dnal4, Dnali1, Dnase1l1, Dnhd1, Dnlz, Dnm1, Dnm2, Dnm3, Dnmt1, Dnmt3a, Dnmt3b, Dnpep, Dnph1, Dnttip2, Doc2b, Dock1,
Dock5, Dock7, Dock9, Dohh, Dok4, Dolk, Donson, Dop1a, Dop1b, Dot1l, Dpagt1, Dpcd, Dpep1, Dpf1, Dpf2, Dpf3, Dph1, Dph2, Dph3, Dph5, Dph6, Dph7, Dpm1, Dpm2, Dpm3,
Dpp3, Dpp7, Dpp8, Dpp9, Dpt, Dpy19l1, Dpy19l4, Dpy30, Dpyd, Dpysl3, Dpysl5, Dr1, Dram1, Dram2, Drap1, Drc10, Drc11, Drc12, Drc2, Drc4, Drc8, Drd1, Drg1, Drg2, Dsc2,
Dsel, Dst, Dstyk, Dtd1, Dtna, Dtnb, Dtwd1, Dtx2, Dtx3, Dtx3l, Dtx4, Dtymk, Dus1l, Dus2, Dus3l, Dusp1, Dusp10, Dusp11, Dusp13, Dusp14, Dusp16, Dusp18, Dusp19, Dusp22, Dusp23,
Dusp28, Dusp3, Dusp4, Dusp5, Dusp6, Dusp8, Dut, Dux, Dvl1, Dvl3, Dym, Dync1h1, Dync1li1, Dync1li2, Dync2li1, Dynll1, Dynll2, Dynlrb1, Dynlt1, Dynlt4, Dyrk1b, Dyrk2, Dyrk3, Dysf, Dzank1,
E030025P04Rik, E030030I06Rik, E130116L18Rik, E130208F15Rik, E2f2, E2f3, E2f4, E2f5, E2f6, E2f8, E4f1, Eaf1, Eapp, Ebag9, Ebf1, Ebf4, Ebna1bp2, Ebp, Ebpl, Ecd, Ece2, Ech1, Echdc1, Echdc2, Echdc3,
Echs1, Eci1, Eci2, Ecm1, Ecsit, Ect2, Ect2l, Eda, Eda2r, Edc4, Edem2, Edem3, Edf1, Edn3, Edrf1, Eef1a1, Eef1akmt1, Eef1akmt2, Eef1akmt3, Eef1akmt4, Eef1b2, Eef1d, Eef1e1, Eef2, Eef2k,
Eef2kmt, Eefsec, Eeig2, Efcab11, Efcab14, Efcab7, Efcab9, Efemp2, Efhd2, Efna1, Efna3, Efna4, Efnb1, Efnb2, Efr3a, Efs, Eftud2, Egf, Egfr, Egln1, Egln2, Egln3, Egr1, Egr2, Ehbp1,
Ehd1, Ehd2, Ehd3, Ehd4, Ehhadh, Ehmt1, Eid2, Eid2b, Eif1, Eif1a, Eif1ad, Eif1b, Eif2a, Eif2ak1, Eif2ak2, Eif2b1, Eif2b2, Eif2b3, Eif2b4, Eif2b5, Eif2d, Eif2s3x, Eif3c, Eif3d, Eif3f,
Eif3g, Eif3h, Eif3k, Eif3l, Eif3m, Eif4a1, Eif4a2, Eif4a3, Eif4b, Eif4e2, Eif4ebp2, Eif4enif1, Eif4g1, Eif4g2, Eif4g3, Eif4h, Eif5, Eif5a2, Eif5b, Eif6, Eipr1, Elac2, Elapor1, Elavl1, Elf1,
Elf2, Elf3, Elf4, Elk4, Ell, Ell2, Ell3, Elmo1, Elmo2, Elmod2, Elmod3, Eln, Eloa, Elob, Elovl1, Elovl4, Elovl5, Elp2, Elp3, Elp4, Elp6, Emc10, Emc3, Emc7, Emc8,
Emcn, Emd, Eme1, Eme2, Emg1, Emid1, Emilin1, Eml1, Eml3, Eml4, Eml6, Emp1, Emsy, Emx2, Enah, Enc1, Endog, Endov, Eng, Enho, Eno2, Enoph1, Enpp2, Enpp4, Enpp5,
Ensa, Entpd1, Entpd5, Entpd6, Entr1, Entrep1, Entrep3, Eny2, Eogt, Ep300, Ep400, Epb41, Epb41l2, Epb41l4a, Epb41l4b, Epc1, Epg5, Epha1, Epha2, Epha4, Epha7, Ephb2, Ephb3, Ephb4, Ephx2,
Epm2aip1, Epn1, Epn2, Epo, Eppin, Eprs1, Eps15, Eps15l1, Eps8, Eral1, Erap1, Erbb2, Erbb3, Erbin, Erc1, Erc2, Ercc1, Ercc2, Ercc5, Ercc6, Ercc6l, Ercc6l2, Ercc8, Ergic1, Eri3,
Erich1, Erlec1, Erlin1, Erlin2, Erln, Ermp1, Ern1, Ero1a, Ero1b, Erp44, Errfi1, Esco1, Esco2, Esf1, Esr1, Esrra, Esyt1, Esyt3, Etaa1, Etfa, Etfb, Etfrf1, Ethe1, Etl4, Etnk1,
Etv3, Etv5, Etv6, Eva1a, Eva1b, Eva1c, Evc2, Evi5, Exd1, Exd2, Exo1, Exo5, Exoc1, Exoc2, Exoc5, Exoc7, Exoc8, Exosc1, Exosc10, Exosc2, Exosc3, Exosc4, Exosc8, Exph5, Ext1,
Ext2, Extl1, Extl2, Extl3, Eya1, Eya2, Eya3, F2r, F2rl1, F3, Faah, Faap100, Faap20, Fabp5, Fads1, Fads2, Fads3, Faf1, Faf2, Fah, Fahd1, Faim, Fam107a, Fam107b, Fam110a,
Fam110b, Fam117a, Fam117b, Fam120a, Fam120b, Fam124b, Fam131a, Fam131c, Fam133b, Fam13a, Fam13b, Fam13c, Fam149b, Fam151b, Fam161a, Fam162a, Fam167a, Fam168a, Fam168b, Fam169a, Fam171a1, Fam171a2, Fam174a, Fam174c, Fam178b,
Fam180a, Fam181b, Fam185a, Fam193a, Fam193b, Fam199x, Fam204a, Fam20a, Fam20c, Fam216a, Fam219b, Fam220a, Fam221a, Fam222a, Fam227a, Fam227b, Fam234a, Fam241a, Fam32a, Fam43a, Fam53b, Fam53c, Fam72a, Fam76a, Fam76b,
Fam89b, Fam8a1, Fam90a1b, Fam91a1, Fam98b, Fam98c, Fan1, Fanca, Fancc, Fancd2, Fancf, Fancg, Fancm, Fank1, Fap, Far1, Farp1, Farp2, Farsa, Fas, Fasn, Fastkd5, Fat1, Fau, Fbf1,
Fbh1, Fbl, Fblim1, Fbln1, Fbln5, Fbn1, Fbxl12, Fbxl13, Fbxl15, Fbxl17, Fbxl3, Fbxl4, Fbxl5, Fbxl7, Fbxl8, Fbxl9, Fbxo11, Fbxo2, Fbxo21, Fbxo22, Fbxo24, Fbxo27, Fbxo28, Fbxo3, Fbxo31,
Fbxo32, Fbxo34, Fbxo36, Fbxo38, Fbxo42, Fbxo44, Fbxo46, Fbxo48, Fbxo5, Fbxo7, Fbxo8, Fbxw10, Fbxw17, Fbxw2, Fbxw4, Fbxw5, Fbxw7, Fbxw8, Fbxw9, Fcamr, Fcf1, Fcgrt, Fcho2, Fchsd1, Fchsd2,
Fcsk, Fdps, Fdx1, Fdx2, Fdxacb1, Fdxr, Fem1b, Fem1c, Fen1, Fer1l4, Fermt2, Fez1, Fez2, Fgd3, Fgd4, Fgd5, Fgd6, Fgf1, Fgf2, Fgf21, Fgf8, Fgfr1, Fgfr1op2, Fgfr2, Fgfr3,
Fgfrl1, Fggy, Fh1, Fhad1, Fhdc1, Fhip1b, Fhip2a, Fhip2b, Fhit, Fhl1, Fhl2, Fhl3, Fhl4, Fhod1, Fhod3, Fibp, Ficd, Fig4, Fignl1, Filip1l, Fis1, Fitm2, Fkbp10, Fkbp11, Fkbp14,
Fkbp15, Fkbp2, Fkbp3, Fkbp4, Fkbp7, Fktn, Flcn, Flii, Flna, Flnb, Flnc, Flrt2, Flrt3, Flt1, Flt3l, Flvcr1, Flvcr2, Flywch1, Fmc1, Fmn1, Fmnl3, Fmo1, Fmo2, Fmo5, Fmo6,
Fmod, Fmr1, Fn3k, Fn3krp, Fnbp1, Fnbp4, Fndc3a, Fndc3b, Fndc4, Fndc7, Fnip1, Fnip2, Fntb, Focad, Folh1, Folr1, Fos, Fosb, Fosl2, Foxa3, Foxd2, Foxf1, Foxh1, Foxj2, Foxj3,
Foxk1, Foxk2, Foxn2, Foxn3, Foxo1, Foxo3, Foxo4, Foxo6, Foxp1, Foxp4, Foxs1, Fpgs, Fpgt, Fra10ac1, Frat1, Frem1, Frg2f1, Frmd4a, Frmd4b, Frmd5, Frmd6, Frmpd1, Frs2, Frs3, Fry,
Fryl, Fscn1, Fstl1, Fstl4, Fth1, Ftl1, Fto, Fubp1, Fubp3, Fuca1, Fuca2, Fundc1, Furin, Fut10, Fut8, Fuz, Fv1, Fxn, Fxr2, Fxyd1, Fxyd4, Fxyd5, Fyb2, Fyco1, Fyn,
Fyttd1, Fzd1, Fzd10, Fzd2, Fzd4, Fzd5, Fzd6, Fzd7, Fzr1, G0s2, G2e3, G3bp1, G3bp2, G430095P16Rik, G6pc3, Gaa, Gab1, Gabarapl1, Gabarapl2, Gabbr2, Gabpa, Gabpb1, Gabpb2, Gabrb1, Gabrp,
Gadd45a, Gadd45b, Gadd45g, Gadl1, Gak, Gal3st4, Gale, Galk1, Galk2, Galns, Galnt10, Galnt11, Galnt15, Galnt17, Galnt18, Galnt2, Galnt4, Galnt7, Galr3, Galt, Ganab, Ganc, Gap43, Gapvd1, Garin1a,
Garin5a, Garnl3, Garre1, Gart, Gas1, Gas2, Gas2l3, Gas7, Gask1a, Gata2, Gata4, Gata6, Gatad1, Gatad2a, Gatad2b, Gatb, Gatc, Gatd3a, Gba1, Gba2, Gbe1, Gbf1, Gbp10, Gbp11, Gbp2,
Gbp5, Gbp6, Gbp7, Gbp8, Gbp9, Gcat, Gcdh, Gcfc2, Gchfr, Gck, Gclc, Gcnt2, Gcnt4, Gdap2, Gdf1, Gdf11, Gdf7, Gdi2, Gdpd5, Gdpgp1, Gem, Gemin2, Gemin4, Gemin6, Gemin7,
Gemin8, Gen1, Get3, Get4, Gfap, Gfer, Gfm1, Gfm2, Gfod1, Gga1, Gga2, Gga3, Ggact, Ggct, Ggh, Ggnbp1, Ggnbp2, Ggt5, Ggt6, Ggta1, Gh, Ghr, Ghrh, Gid4, Gid8,
Gigyf2, Gin1, Ginm1, Gins1, Gins2, Gins3, Gins4, Gipc1, Gipc3, Git1, Gja1, Gjc1, Gjc2, Gk, Gk5, Gla, Glb1l, Glb1l2, Glcci1, Glg1, Gli1, Gli2, Gli3, Glis2, Glis3,
Glmn, Glod4, Glp2r, Glra1, Glrb, Glrx, Glrx2, Glrx3, Glrx5, Gls, Glt28d2, Glt6d2, Gltp, Glul, Gm10032, Gm10309, Gm10549, Gm10642, Gm10643, Gm10644, Gm10699, Gm10715, Gm10717, Gm10718, Gm10719
